Transcription factor: RFX8 (regulatory factor X8)
Species: Homo sapiens
Database: ChEA3 tissue library, circulatory
Content: genes co-expressed with the factor in samples of this tissue

Co-expressed genes (300):
ANTXR2, GALNT12, HAS2, HS3ST3A1, DCBLD2, SLC9A7, CNIH3, IL33, BDKRB1, TUSC3, SLC20A1, TENM4, SLC6A15, SUPT20HL1, TPBG, PGRMC1, GFPT2, MBOAT2, NMNAT2, TMEM158, ANXA10, RAB27B, TBX3, FGF2, TMEM200A,
MTCL3, NT5E, IFNE, MAP1A, SMIM3, EPG5, ASPH, MCFD2, SERTM2, FGF5, CALU, ITGB1, CA12, PPM1AP1, SLC4A4, ADAMTSL1, POPDC3, TAGLN3, KY, ENTPD7, TRIM10, PRNP, CLMP, CAMK1G, PAPPA2,
AC010091.1, ADGRF4, SEMA7A, IFNA1, HTR7, STC1, NBPF10, KCNG1, CORO2B, GABRA5, ARSK, TFPI2, KRTAP2-3, MOXD1, TGFBI, MEDAG, KCNK2, CH17-472G23.1, CDCP1, PLAT, C10orf90, BIVM-ERCC5, ASB1, CCDC196, LRFN5,
FRMD6, GLYATL1P2, CCDC136, SSX2IP, HOXC5, LOX, MEAK7, SLC25A43, CCND1, FOXD1, PHLDA1, ERCC5, SUPT20HL2, RAB3B, FOXA2, SPRED1, CCDC89, B4GALT4, LAMC1, PTHLH, RGMB, SERPINB7, PAQR9, IFNWP19, IFNA13,
TIMP1, RP11-81B10.2, ACTG1P13, PTGES, RAB23, FAM180A, SIPA1L1, SLC39A6, ERLIN2, IGFBP6, VGF, EN1, ABTB3, CLDN12, ITGA4, SEMA3C, NOTCH2, MINPP1, SARDH, UAP1, CRABP2, SFRP1, MAP9, GLYATL1, IRS1,
ALDH1A3, BAG2, FLG, FAT1, APPL2, PTGES3P5, NTS, RTL9, HFE, JKAMP, RP11-100E13.3, FCRLA, JRKL, NTM, ADAM19, RP11-195C7.3, SLC1A1, NEK7, DNAJC1, IGF2R, CD44, LAMC2, RNF128, C12orf75, COL1A2,
P4HA1, SGPP1, SUCO, SEMA3A, ST3GAL1, HGF, IVL, AF224669.3, HLCS, CHRNA9, RP11-541M12.3, PAPPA, ADAM9, ARL1, LMAN1, ZNF804A, PANX1, XYLT1, FERMT1, KDELR3, GABRQ, TMED7-TICAM2, M1AP, EXT2, FCRLB,
CSMD2, ICAM5, THY1, ANGPT1, SCG5, PRDM8, LPAR1, SOAT2, AC090094.1, KCNQ5, COL22A1, TECTB, MORF4L1P7, SOWAHC, KDM1B, FBXL21P, CDH2, TRIM61, NDFIP2, DARS1, LIF, POGLUT2, NPR3, PIGK, GLIPR1,
AK5, SH3KBP1, ADORA2BP1, ZNF560, PCDHGA12, EGFR, ERGIC1, TRGV8, SPATA31C2, SATB2, TMEM131, AL590763.16, RP11-411G2.1, TTC8, HOXC4, TRGV7, VAT1L, TAF13, CD200, RP11-404P21.8, STAMBPL1, RP11-478L17.1, KRABD1, NAV3, GLYATL2,
PTPRN, XXBAC-BPG541D20.6, XXBAC-BCX360G3.2, XXBAC-BPG554J19.2, PIP4P2, ERLEC1, AC005307.3, SCN9A, UBXN8, NSF, TICAM2, KRTAP1-5, KIFBP, CLEC11A, PIGCP1, TIMP3, COL6A3, MANBA, AC016577.1, HEPH, ARHGEF40, STK39, URI1, RP4-655L22.4, FAS,
FAM167A, CARS2, TXNDC15, AFP, UST, RP11-118B18.3, RP11-404P21.9, RP11-564P9.1, SLC24A3, KRT23, PLXNA1, CBR1, FAM20B, SHC3, IFT57, FKTN, WT1, OPN1SW, RP11-13A1.2, TEX36, DEPDC7, SH2D4A, TWF1, ADAM12, ITGA2,
UGGT2, LRRC15, STATH, FKBP9, IKBIP, PPP1R2P4, MTCO3P41, ATP13A3, CXCL6, RP11-8H2.1, IGLJCOR18, LRRC17, ATP2C1, CST2P1, RP11-395E19.4, TSGA10IP, STEAP3, RAB3GAP1, HOXC11, MYH15, C11orf87, EMC1, LAMA1, RP11-121C1.1, AC009237.8
